Organism: Homo sapiens
Source: Harmonizome dataset COSMIC Cell Line Gene CNV Profiles
Set type: cell line
Association: gene-cell line associations by copy number variation of gene across cell lines
Measurement: copy number variation by microarray

Low copy number (5):
PPP4R2 HERC2P3 CES1P1 ALG1L2 BTNL3

Gene list: DEL
